Transcription factor: MXI1 (MAX interactor 1, dimerization protein)
Species: Homo sapiens
Database: ChEA3 tissue library, upper GI
Content: genes co-expressed with the factor in samples of this tissue

Co-expressed genes (300):
SLC4A1, HEMGN, HBM, GMPR, MPP1, BPGM, ARG1, GYPA, TENT5C, BLVRB, HBB, FECH, RBM38, AHSP, TMCC2, SLC25A37, PIM1, OAZ1, BNIP3L, ALAS2, GLRX5, SELENBP1, ARL4A, GYPC, MIMS2,
HBG1, CPEB4, TRIM58, EPB42, ANK1, SNCA, RPL17P25, SLC25A39, NCOA4, TRPV2, HBQ1, PRDX2, PHOSPHO1, UCP2, CALCOCO1, CA1, CD46P1, CR1L, ANKRD9, TPT1P8, TMOD1, SERPINI1, GYPB, GPR146, RHAG,
RGCC, SMIM1, PKIG, OSBP2, FRG2B, ABC13-47656900H15.1, TMEM200B, GUK1, GATA1, HBD, MARCHF3, WDR26, CHST2, ADIPOR1, GID8, RNF10, YPEL4, MYL4, LYL1, TAL1, MAP2K3, RBX1, BCL2L1, RUNDC3A, DCAF12,
HMGN1P8, KDM7A, DMTN, NATD1, C6orf118, CCNDBP1, HPS1, ELOF1, HBBP1, SLC22A4, NFE2, PAQR3, CICP11, PCGF5, KCNT1, DYRK3, POLR3A, MAP1LC3B, TRAK2, SRSF8, EIF5, FIS1, RIPOR3, MIEN1, CNRIP1,
HLF, RAB2B, ERMAP, NARF, RPSAP45, TANK, MPND, TMPRSS9, ALOX12P2, ATG4A, SEC14L3, PRDM13, UBE2H, FBXO30, ATP5F1E, UTP6, SLC14A1, SPDYE22P, PIM2, RP11-41L14.1, KRT90P, RP11-1084J3.1, R3HDM4, PTS, NRBF2P3,
CTD-3006G17.2, ZNF746, GABARAPL2, ACSM4, TCP11L2, KRTAP5-7, NF1P9, EPHA7, SIAH2, MCAM, EEF1DP4, SNX29, NDEL1, CPOX, AC002543.2, RNF11, TCN2, RP11-453D16.2, C11orf21, HMBS, DMRT2, DNAJC4, ANKRD55, PAICSP4, SLC2A1,
TRMT112P6, OR7E37P, MFSD2B, HBG2, ATG2B, GAPDHP76, SPMIP3, DDI2, FAXDC2, GFRA3, MED16, MARCHF8, RAP1GAP, TMEM252, CYP4X1, CISD2, ABAT, CCRL2, KANK2, RP11-32P22.1, HADHAP1, ANP32BP3, NTN1, SOX10, USP12,
NTAN1P3, PDE3A, SMTN, BPIFC, GNGT2, SEC62, DAAM2, CACNA1H, PPIAP31, LDLRAD4, RP11-166B2.1, JMY, MICAL2, DCK, UBAC1, FOXO3, RP11-801G16.2, PPOX, CCDC117, RP11-195F19.5, PNP, RP11-428L21.2, NINJ2, CNOT7P2, MTCYBP4,
PIK3R1, MAN2A2, LPIN2, SPTA1, TNS1, DNAJC6, TMEM245, ADCY5, RP11-356O24.1, SCRT2, YPEL3, KLF1, SUCLA2P1, SOD3, SVIL, FBXO32, RP11-571F15.2, CCDC69, FBXO9, EIPR1, NPM1P18, GPCPD1, DMRT1, FLCN, SYNC,
CHRDL1, SYNPO2, NCS1, C2orf15, TMEM47, STX1B, BMP2K, MANBA, AKAP6, FERRY3, TESC, JPH2, UQCR11, HBA2, VCF1, SLC40A1, MYO18A, RNASEK-C17orf49, ARRDC2, ISCU, DMD, RNF123, RP11-367G18.2, ISG20, TMEM14B,
CDKN2D, UBB, ITGA7, C10orf95, CCNO, RSAD2, ACKR1, GXYLT1P3, CDK11A, LRRC61, NR1H2, AMY1A, KCNJ10, ST20, RPL31P63, CITED2, RAB36, DTNA, NIBAN1, AF121897.4, TSPAN32, NTS, UBE2B, SAMD10, KLHL38,
TMOD2, NR3C2, ZFAND5, NDST2, E2F2, ADARB1, ALKBH7, GAPDHP39, PRELP, RIOK3, C9orf78, KCNMA1, ZBTB47, RP1-152L7.8, HPCA, TPM2, RP11-379F4.1, SFT2D1, POLR1D, RIIAD1, AQP7P4, RPL12P30, MDH1B, FEZF1, PCSK7
